Organism: Gallus gallus
Source: Gene Ontology annotations
Aspect: biological process
Evidence codes: IBA biological aspect of ancestor; IEA electronic annotation; ISS sequence or structural similarity

Genes annotated directly (4):
- A0A8V0YHR3: involved in, IBA; IEA
- CNOT7 (CCR4-NOT transcription complex subunit 7): involved in, ISS; IEA
- TNRC6A (trinucleotide repeat containing 6A): involved in, IBA
- TNRC6C (trinucleotide repeat containing 6C): involved in, IBA; IEA

Genes annotated directly: involved in, IEA (4):
- EIF4ENIF1 (eukaryotic translation initiation factor 4E nuclear import factor 1)
- AGO2 (argonaute 2, RISC catalytic component)
- CPEB3 (cytoplasmic polyadenylation element binding protein 3)
- CNOT1 (CCR4-NOT transcription complex subunit 1)

GO term: positive regulation of nuclear-transcribed mRNA poly(A) tail shortening
Any process that increases the frequency, rate or extent of poly(A) tail shortening of a nuclear-transcribed mRNA. Poly(A) tail shortening is the decrease in length of the poly(A) tail of an mRNA from full length to an oligo(A) length.
Identifier: GO:0060213
Parent terms: is a regulation of nuclear-transcribed mRNA poly(A) tail shortening; is a positive regulation of mRNA catabolic process
Regulates: positively regulates nuclear-transcribed mRNA poly(A) tail shortening
